Organism: Mus musculus
Source: Mouse Genome Informatics, Mammalian Phenotype annotations of single-gene genotypes

Genes whose perturbation gives this phenotype (38):
- Mogs (mannosyl-oligosaccharide glucosidase): Mogs<tm1(KOMP)Vlcg>/Mogs<+>
- Wdhd1 (WD repeat and HMG-box DNA binding protein 1): Wdhd1<em1(IMPC)Rbrc>/Wdhd1<+>
- Slc5a5 (solute carrier family 5 (sodium iodide symporter), member 5): Slc5a5<tm1d(KOMP)Wtsi>/Slc5a5<tm1d(KOMP)Wtsi> PMID:28706256
- Slc26a4 (solute carrier family 26, member 4): Slc26a4<loop>/Slc26a4<loop> PMID:24760582
- Tulp4 (TUB like protein 4): Tulp4<tm1a(KOMP)Wtsi>/Tulp4<tm1a(KOMP)Wtsi> PMID:38115643
- Psph (phosphoserine phosphatase): Psph<tm1a(EUCOMM)Hmgu>/Psph<tm1a(EUCOMM)Hmgu>
- Fbxw9 (F-box and WD-40 domain protein 9): Fbxw9<tm1a(EUCOMM)Wtsi>/Fbxw9<tm1a(EUCOMM)Wtsi>
- Fas (Fas cell surface death receptor): Fas<lpr>/Fas<lpr> PMID:7628400
- Hhex (hematopoietically expressed homeobox): Hhex<tm1Rbe>/Hhex<tm1Rbe> PMID:10804184
- Tpo (thyroid peroxidase): Tpo<tee>/Tpo<tee> PMID:24297261; Tpo<tee-2J>/Tpo<tee-2J> PMID:24297261
- Cirsr (corepressor of RBPJ and splicing regulator): Cir1<tm3a(KOMP)Wtsi>/Cir1<tm3a(KOMP)Wtsi>
- Morc2a (microrchidia 2A): Morc2a<em1(IMPC)Wtsi>/Morc2a<em1(IMPC)Wtsi>
- Fgf14 (fibroblast growth factor 14): Fgf14<em1(IMPC)Ccpcz>/Fgf14<em1(IMPC)Ccpcz>
- Chtop (chromatin target of PRMT1): Chtop<tm1a(EUCOMM)Wtsi>/Chtop<tm1a(EUCOMM)Wtsi>
- Btbd3 (BTB domain containing 3): Btbd3<tm1b(EUCOMM)Hmgu>/Btbd3<tm1b(EUCOMM)Hmgu>
- Lrpap1 (low density lipoprotein receptor-related protein associated protein 1): Lrpap1<tm1Her>/Lrpap1<tm1Her> PMID:16306127
- Mybphl (myosin binding protein H-like): Mybphl<tm1b(KOMP)Wtsi>/Mybphl<tm1b(KOMP)Wtsi>
- Ctsl (cathepsin L): Ctsl<tm1Cptr>/Ctsl<tm1Cptr> PMID:12782676
- Wfs1 (wolframin ER transmembrane glycoprotein): Wfs1<tm1Koks>/Wfs1<tm1Koks> PMID:24710642
- Prlr (prolactin receptor): Prlr<tm1Cnp>/Prlr<tm1Cnp> PMID:16166330
- Col4a2 (collagen, type IV, alpha 2): Col4a2<em1(IMPC)Wtsi>/Col4a2<em1(IMPC)Wtsi>
- Ctsb (cathepsin B): Ctsb<tm1Jde>/Ctsb<tm1Jde> PMID:12782676
- Rhobtb1 (Rho-related BTB domain containing 1): Rhobtb1<em2(IMPC)Ccpcz>/Rhobtb1<em2(IMPC)Ccpcz>
- Stk26 (serine/threonine kinase 26): Stk26<tm1b(EUCOMM)Hmgu>/Y
- Mmp15 (matrix metallopeptidase 15): Mmp15<tm1b(KOMP)Wtsi>/Mmp15<tm1b(KOMP)Wtsi>
- Prrc2b (proline-rich coiled-coil 2B): Prrc2b<tm1a(EUCOMM)Wtsi>/Prrc2b<tm1a(EUCOMM)Wtsi>
- Pax8 (paired box 8): Pax8<tm1Pgr>/Pax8<tm1Pgr> PMID:9590297
- Ap1g1 (adaptor protein complex AP-1, gamma 1 subunit): Ap1g1<fgt>/Ap1g1<fgt> PMID:27090238
- Pax3 (paired box 3): Pax3<Sp-1H>/Pax3<Sp-1H> PMID:2619088
- Slc30a10 (solute carrier family 30, member 10): Slc30a10<tm1.1Sommu>/Slc30a10<tm1.1Sommu> PMID:28461334
- Tcirg1 (T cell, immune regulator 1, ATPase, H+ transporting, lysosomal V0 protein A3): Tcirg1<oc>/Tcirg1<oc> PMID:3998439
- Cfap161 (cilia and flagella associated protein 161): Cfap161<em1(IMPC)Ccpcz>/Cfap161<em1(IMPC)Ccpcz>
- Hoxa3 (homeobox A3): Hoxa3<tm1Mrc>/Hoxa3<tm1Mrc> PMID:20498049
- Pten (phosphatase and tensin homolog): Pten<tm1Rps>/Pten<+> PMID:9990064
- Runx2 (runt related transcription factor 2): Runx2<tm1Kish>/Runx2<+> PMID:20375239
- Chrd (chordin): Chrd<tm1Emdr>/Chrd<tm1Emdr> PMID:12810603
- Ret (ret proto-oncogene): Ret<tm1Giro>/Ret<+> PMID:17372903
- Lamtor4 (late endosomal/lysosomal adaptor, MAPK and MTOR activator 4): Lamtor4<em1(IMPC)Ccpcz>/Lamtor4<+>

Further genes annotated to more specific terms (50):
- htd
- Fbln1 (fibulin 1)
- Fgf10 (fibroblast growth factor 10)
- Brd2 (bromodomain containing 2)
- Marveld2 (MARVEL (membrane-associating) domain containing 2)
- Nkx2-1 (NK2 homeobox 1)
- Atcay (ATCAY kinesin light chain interacting caytaxin)
- Slc26a7 (solute carrier family 26, member 7)
- Lhx3 (LIM homeobox protein 3)
- Ids (iduronate 2-sulfatase)
- Cga (glycoprotein hormones, alpha subunit)
- Pdia6 (protein disulfide isomerase associated 6)
- Ccdc6 (coiled-coil domain containing 6)
- Rgsc1033
- Prkar1a (protein kinase, cAMP dependent regulatory, type I, alpha)
- Ltap1 (lipid transport auxiliary protein 1)
- Ccdc80 (coiled-coil domain containing 80)
- Fgfr2 (fibroblast growth factor receptor 2)
- Abca5 (ATP-binding cassette, sub-family A member 5)
- Csf1 (colony stimulating factor 1 (macrophage))
- Ripply3 (ripply transcriptional repressor 3)
- Manba (mannosidase, beta A, lysosomal)
- Sptbn1 (spectrin beta, non-erythrocytic 1)
- dde
- Pax9 (paired box 9)
- Serp1 (stress-associated endoplasmic reticulum protein 1)
- Polb (polymerase (DNA directed), beta)
- Sh3pxd2a (SH3 and PX domains 2A)
- Men1 (multiple endocrine neoplasia 1)
- Rb1 (RB transcriptional corepressor 1)
- Tbx1 (T-box 1)
- Setd5 (SET domain containing 5)
- Eya1 (EYA transcriptional coactivator and phosphatase 1)
- Thra (thyroid hormone receptor alpha)
- Zmynd11 (zinc finger, MYND domain containing 11)
- H13 (histocompatibility 13)
- Foxe1 (forkhead box E1)
- Duox2 (dual oxidase 2)
- Cmip (c-Maf inducing protein)
- Syt1 (synaptotagmin I)
- Hnf4a (hepatic nuclear factor 4, alpha)
- Crkl (Crk like proto-oncogene, adaptor protein)
- Tshr (thyroid stimulating hormone receptor)
- Hoxa5 (homeobox A5)
- Thrb (thyroid hormone receptor beta)
- Ece1 (endothelin converting enzyme 1)
- Prop1 (paired like homeodomain factor 1)
- Cav1 (caveolin 1, caveolae protein)
- Nbn (nibrin)
- Tg (thyroglobulin)

Phenotype: abnormal thyroid gland morphology
any structural anomaly of the endocrine gland located in the front and to the sides of the upper part of the trachea and which secretes thyroid hormone and calcitonin
Identifier: MP:0000681
Synonyms: abnormal thyroid morphology
Parent terms: is a abnormal endocrine gland morphology
Child terms with annotated genes: small thyroid gland (22); abnormal thyroid gland development (13); athyroidism (7); abnormal thyroid follicle morphology (24); abnormal thyroid parafollicular cell morphology (1); enlarged thyroid gland (19); increased thyroid tumor incidence (11); abnormal thyroid gland isthmus morphology (5); thyroid gland cyst (3); decreased thyroid gland lobe number (1)
